Organism: Homo sapiens
Source: GenCC gene-disease validity submissions

Genes (1):
- ORC6 (origin recognition complex subunit 6): definitive (autosomal recessive, ClinGen) PMID:12169736 PMID:17283052; strong (autosomal recessive, Labcorp Genetics (formerly Invitae)) PMID:21358632 PMID:22333897; definitive (autosomal recessive, G2P) PMID:7710253; strong (autosomal recessive, PanelApp Australia) PMID:21358632 PMID:22333897

Disease: Meier-Gorlin syndrome 3
Identifier: MONDO:0013430
